Eye-macrophage
Homo sapiens, Enrichr library Tabula Sapiens

Set type: marker genes of a cell type
Resource: https://tabula-sapiens-portal.ds.czbiohub.org/

Genes (100):
- SRGN (serglycin)
- CXCL8 (C-X-C motif chemokine ligand 8)
- RPLP2 (ribosomal protein lateral stalk subunit P2)
- HSPH1 (heat shock protein family H (Hsp110) member 1)
- TNFAIP3 (TNF alpha induced protein 3)
- SOD2 (superoxide dismutase 2)
- CCL3 (C-C motif chemokine ligand 3)
- DNAJB1 (DnaJ heat shock protein family (Hsp40) member B1)
- EGR1 (early growth response 1)
- FOSB (FosB proto-oncogene, AP-1 transcription factor subunit)
- EEF1A1 (eukaryotic translation elongation factor 1 alpha 1)
- RPS2 (ribosomal protein S2)
- RPS18 (ribosomal protein S18)
- CTSB (cathepsin B)
- IL1B (interleukin 1 beta)
- RPL28 (ribosomal protein L28)
- MT-ND5 (mitochondrially encoded NADH dehydrogenase 5)
- C1QA (complement C1q A chain)
- RPS23 (ribosomal protein S23)
- MT-CO2 (mitochondrially encoded cytochrome c oxidase II)
- DDX5 (DEAD-box helicase 5)
- MT-ND3 (mitochondrially encoded NADH dehydrogenase 3)
- MRC1 (mannose receptor C-type 1)
- RPL19 (ribosomal protein L19)
- RPS28 (ribosomal protein S28)
- F13A1 (coagulation factor XIII A chain)
- RPL34 (ribosomal protein L34)
- GADD45B (growth arrest and DNA damage inducible beta)
- RPS24 (ribosomal protein S24)
- MT-ND4 (mitochondrially encoded NADH dehydrogenase 4)
- RPL32 (ribosomal protein L32)
- RPS21 (ribosomal protein S21)
- RPL41 (ribosomal protein L41)
- RPS9 (ribosomal protein S9)
- CD83 (CD83 molecule)
- PTMA (prothymosin alpha)
- LCN1 (lipocalin 1)
- GLUL (glutamate-ammonia ligase)
- FTH1 (ferritin heavy chain 1)
- RPS8 (ribosomal protein S8)
- RPL30 (ribosomal protein L30)
- TMSB4X (thymosin beta 4 X-linked)
- CST3 (cystatin C)
- CCL4 (C-C motif chemokine ligand 4)
- MAF (MAF bZIP transcription factor)
- HLA-DRA (major histocompatibility complex, class II, DR alpha)
- RPS19 (ribosomal protein S19)
- MT-ND1 (mitochondrially encoded NADH dehydrogenase 1)
- PDK4 (pyruvate dehydrogenase kinase 4)
- HSP90AA1 (heat shock protein 90 alpha family class A member 1)
- JUN (Jun proto-oncogene, AP-1 transcription factor subunit)
- MAFB (MAF bZIP transcription factor B)
- NFKBIA (NFKB inhibitor alpha)
- FTL (ferritin light chain)
- GPR183 (G protein-coupled receptor 183)
- RPL39 (ribosomal protein L39)
- RPL36 (ribosomal protein L36)
- ZFP36L1 (ZFP36 like 1 zinc finger CCCH-type)
- TMSB10 (thymosin beta 10)
- MT-ATP6 (mitochondrially encoded ATP synthase 6)
- RPL11 (ribosomal protein L11)
- HSPA1A (heat shock protein family A (Hsp70) member 1A)
- CD74 (CD74 molecule)
- HSP90AB1 (heat shock protein 90 alpha family class B member 1)
- RPLP1 (ribosomal protein lateral stalk subunit P1)
- RPS14 (ribosomal protein S14)
- C1QC (complement C1q C chain)
- RPL12 (ribosomal protein L12)
- HSPA1B (heat shock protein family A (Hsp70) member 1B)
- RPS29 (ribosomal protein S29)
- H3-3B (H3.3 histone B)
- MT-CYB (mitochondrially encoded cytochrome b)
- MT-ND2 (mitochondrially encoded NADH dehydrogenase 2)
- C1QB (complement C1q B chain)
- CD163 (CD163 molecule)
- RPS15 (ribosomal protein S15)
- TPT1 (tumor protein, translationally-controlled 1)
- AHNAK (AHNAK nucleoprotein)
- RPL37 (ribosomal protein L37)
- MT-CO3 (mitochondrially encoded cytochrome c oxidase III)
- MAN1A1 (mannosidase alpha class 1A member 1)
- B2M (beta-2-microglobulin)
- RPS6 (ribosomal protein S6)
- RPS27 (ribosomal protein S27)
- JUND (JunD proto-oncogene, AP-1 transcription factor subunit)
- MT-CO1 (mitochondrially encoded cytochrome c oxidase I)
- RPL18A (ribosomal protein L18a)
- PABPC1 (poly(A) binding protein cytoplasmic 1)
- IER3 (immediate early response 3)
- LYVE1 (lymphatic vessel endothelial hyaluronan receptor 1)
- RNASE1 (ribonuclease A family member 1, pancreatic)
- RPL37A (ribosomal protein L37a)
- RPS27A (ribosomal protein S27a)
- VIM (vimentin)
- KLF6 (KLF transcription factor 6)
- FOS (Fos proto-oncogene, AP-1 transcription factor subunit)
- SELENOP (selenoprotein P)
- EIF1 (eukaryotic translation initiation factor 1)
- RPS11 (ribosomal protein S11)
- IER2 (immediate early response 2)
